free ubiquitin chain polymerization
Canis lupus familiaris, Gene Ontology annotations

The process of creating free ubiquitin chains, compounds composed of a large number of ubiquitin monomers. These chains are not conjugated to a protein.

Identifier: GO:0010994
Parent terms: is a protein polymerization; part of ubiquitin recycling
Aspect: biological process
Evidence codes: IEA electronic annotation

Genes annotated directly: involved in, IEA (4):
PRKN, TRIM32, UBE2K, UBE2S
